microRNA set: GO0035023 regulation of rho protein signal transduction
Species: Homo sapiens
Database: miEAA, miRWalk GO mature

microRNAs (67):
- hsa-miR-18a-3p
- hsa-miR-92a-3p
- hsa-miR-1-3p
- hsa-miR-26b-5p
- hsa-miR-744-5p
- hsa-miR-32-5p
- hsa-miR-182-5p
- hsa-miR-16-5p
- hsa-miR-24-3p
- hsa-miR-423-3p
- hsa-miR-17-5p
- hsa-miR-27a-3p
- hsa-miR-877-3p
- hsa-miR-214-3p
- hsa-miR-30a-5p
- hsa-miR-1225-3p
- hsa-let-7a-5p
- hsa-let-7b-5p
- hsa-miR-125b-5p
- hsa-miR-31-5p
- hsa-miR-296-3p
- hsa-miR-204-5p
- hsa-miR-221-3p
- hsa-miR-331-3p
- hsa-miR-138-5p
- hsa-miR-328-3p
- hsa-let-7e-5p
- hsa-miR-324-3p
- hsa-miR-155-5p
- hsa-miR-186-5p
- hsa-miR-23b-3p
- hsa-miR-26a-5p
- hsa-miR-320c
- hsa-miR-122-5p
- hsa-miR-193b-3p
- hsa-miR-9-5p
- hsa-miR-769-5p
- hsa-miR-145-5p
- hsa-miR-93-3p
- hsa-miR-98-5p
- hsa-miR-769-3p
- hsa-miR-124-3p
- hsa-miR-320a-3p
- hsa-miR-96-5p
- hsa-miR-20a-5p
- hsa-miR-10a-5p
- hsa-miR-18a-5p
- hsa-miR-7-5p
- hsa-miR-484
- hsa-miR-324-5p
- hsa-miR-373-3p
- hsa-miR-92b-3p
- hsa-miR-148b-3p
- hsa-miR-215-5p
- hsa-miR-30c-5p
- hsa-miR-149-5p
- hsa-miR-423-5p
- hsa-miR-194-5p
- hsa-miR-335-5p
- hsa-miR-27b-5p
- hsa-miR-766-3p
- hsa-miR-877-5p
- hsa-miR-339-5p
- hsa-miR-197-3p
- hsa-miR-21-5p
- hsa-miR-615-3p
- hsa-miR-192-5p
